Organism: Homo sapiens
Source: miEAA, miRWalk GO mature

microRNAs (15):
- hsa-let-7d-5p
- hsa-miR-122-5p
- hsa-miR-124-3p
- hsa-miR-132-3p
- hsa-miR-15b-5p
- hsa-miR-16-5p
- hsa-miR-181a-5p
- hsa-miR-218-5p
- hsa-miR-22-3p
- hsa-miR-24-3p
- hsa-miR-374b-5p
- hsa-miR-375-3p
- hsa-miR-423-3p
- hsa-miR-484
- hsa-miR-92a-3p

microRNA set: GO0005773 vacuole
